PMC8725252-12864 2021 8243 MOESM4 ESM.xls-down Exp Vs Ctrl-Unnamed 18
Homo sapiens, Enrichr library Rummagene signatures

Study: PMC8725252
Set type: gene sets mined from supplementary tables of open-access papers
Resource: https://rummagene.com/

Labelled down (394):
PAGR1, PIGA, MSTO1, YES1, RHOBTB3, FABP5, GOSR2, RABL2A, ARHGAP22, ALDH3B1, BDKRB2, ITGB1, PPFIA1, DET1, PPA2, BDNF, BNIP2, SYT14, S100A4, KANSL1L, ALG2, IKBKB, MRRF, PNPO, CCDC66,
ALDH1A3, CD164, GRIK1, MTERF4, RAB40AL, FOXO6, SHC3, CDK13, HECW2, SND1, DRC8, RAB30, RPAIN, POU2F2, TRAPPC8, ATP5MG, PCGF3, HS3ST5, STIM1, UBFD1, ARMC5, ATP5MGL, TTC7B, RAD9B, SMARCC1,
DAAM2, KIF1C, PPFIBP2, CXCL3, PDCD6IP, TOMM22, FUS, ATF2, WWC2, CEP295, WASL, BCAN, NEXN, TSEN15, TMEM44, GSPT1, SLC33A1, PVRIG, NUP88, GLIS2, RBM18, NUP37, DNAJC3, BMP8B, SLC8A1,
CSGALNACT1, CMSS1, MBTPS1, MXD1, ERICH6, ADCY10, DHRS1, ETS1, GNG5B, DIAPH3, IL6, SMAD5, HSF2BP, PIK3R3, TCF21, STX17, TMEM62, STEAP1B, XIAP, LIPA, ADPGK, DCAF8, CATSPER2, ATP2B1, SNRK,
DEDD2, CXCR5, DGCR2, MTHFD2L, CCDC91, CARD14, PKD1, ZFAND2A, ARL8B, HERPUD1, MATN1, XAF1, SNED1, ZNF280D, ZNF213, MMP16, PSPC1, GALNT7, PCBP1, GOT2, CASP1, OR1Q1, MOB2, LMO3, NPNT,
FCGR1BP, KRTAP5-10, EYA2, ARIH1, RBKS, NREP, TTC12, PAPLN, IL36RN, HYCC2, CYB5D1, HMGN3, RPS12, MDGA1, JAK1, PEBP4, MED14, CHKB, LRP8, MUC20, SLC6A15, REP15, COG7, CTC1, CD247,
PRSS21, UBR4, NOX4, VCL, WIPF1, CHST2, NINJ2, PPP1R14B, DLGAP1, P2RX4, RNASEH2B, CYB561A3, RSRC2, CBX8, JDP2, PET100, HAND2, PRKACB, SBF2, BTG1, PTPN22, PTP4A1, RAP1A, CDK14, SLC3A2,
BUD23, SYT9, KRTAP5-7, PDPK1, STARD4, PRDX6, ADNP, TTLL10, SIN3A, RAB40A, MAP3K5, CD274, THEM5, DSEL, NEIL1, BABAM2, CD209, SH3BP5, CNIH3, FABP5P3, MVP, AGPS, OR1B1, FAM193A, EIF4G2,
LARP6, MTHFS, DLG5, RBPMS, RBM26, PDPK2P, KRTAP5-2, TASOR, DYRK3, FNDC1, H2BC18, SNTG2, PRKRIP1, FAR2, THBD, MTRFR, PRKG1, BMP8A, ARHGEF17, MOB3B, NOP56, CDH13, IFNE, SH3RF3, CMPK2,
CXCL2, OSGEPL1, SIRT5, NR6A1, PLCXD2, VPS29, CREM, ADGRL1, SUN2, CACNA2D3, ZNF790, KDM8, ITGA6, ERCC6L2, CACNA1G, GNG5, KCNJ2, UBA6, RABL2B, LYPLAL1, DPM1, RAB27B, KMT2E, CLDN14, ARHGEF33,
CSF2RA, METTL4, PCP2, TRIM39, FRMD3, LHX8, SCO1, XBP1, LRRC75A, FBXO34, PDE5A, FBXO28, ACMSD, CHI3L1, SEMA6A, LHX4, SLC28A2, DPH6, CXCL1, NDUFB2, HIF1A, RABGGTA, GASK1B, EPGN, DYNC1LI2,
CPT1B, CNTF, STEAP1, S100A3, LIF, PAX8, BIRC8, LBX2, MME, PCGF1, SFRP1, CATSPERB, NUBPL, FBXL19, UTY, ZFPM2, MRPS30, FOCAD, ATP13A3, RASSF8, CHTOP, SUV39H2, STAG3, SCUBE1, ITGA1,
GNRHR, DNAAF19, TMEM132A, PGM5, STXBP5, RSBN1, PDE7B, PPP2R5E, FILIP1L, PSME4, NSUN2, PIEZO1, HMGA2, SCN8A, FMNL1, MKLN1, FOXP1, RHOBTB2, DYNLRB2, ADAM29, TJP1, TMEM41B, EXOSC10, APP, FAM151B,
SCARF1, PTPN23, DMKN, LSM5, PRKRA, FZD10, PSMD7, LIMS1, EDNRA, MYPN, TPM1, LIN37, ANKFY1, SCIMP, PTPN14, SUGCT, SMG1, PAK3, KCNMA1, WNT5A, SLC24A5, LDLRAD4, AFTPH, ZNF341, CACNA1A,
ABL2, CADM1, BLOC1S2, PDLIM3, GNB5, NNT, C1QBP, MAP3K4, SPRY4, XPA, GORAB, FAM174B, ATXN1, EPN3, RASGRF2, SLC20A2, ST7, FCGR1A, ATE1, RAB40B, SRGN, SLC15A3, MAGOH, NEK11, EYA4,
FOXK2, PXN, PMM2, MYO5C, SNCAIP, MAN2C1, BACH1, MTERF1, ZFP91, EXT1, ORC2, TMEM138, SLC9A3, SIPA1L1, CKMT2, MMP1, PEX26, VLDLR, PCSK6
